Organism: Homo sapiens
Source: miEAA, GO Annotations indirect mature

microRNAs (1):
- hsa-miR-124-3p

microRNA set: calcitonin gene-related peptide receptor signaling pathway (GO:1990408)
